Organism: Drosophila melanogaster
Source: Gene Ontology annotations
Aspect: molecular function
Evidence codes: IDA direct assay

Genes annotated directly (1):
- yin (yin): enables, IDA PMID:9730971

GO term: proton-dependent oligopeptide secondary active transmembrane transporter activity
Enables the transfer of a oligopeptide from one side of a membrane to the other, up its concentration gradient. The transporter binds the solute and undergoes a series of conformational changes. Transport works equally well in either direction and is driven by proton movement.
Identifier: GO:0005427
Synonyms: proton-dependent oligopeptide transporter activity
Parent terms: is a secondary active transmembrane transporter activity
